microRNA set: GO0006641 triglyceride metabolic process
Species: Rattus norvegicus
Database: miEAA, miRWalk GO mature

microRNAs (3):
- rno-miR-29c-3p
- rno-miR-29a-3p
- rno-miR-29b-3p
